rhinitis
Danio rerio, Alliance of Genome Resources disease annotations

A upper respiratory infectious disease which involves irritation and inflammation of the mucous membrane of the nose due to viruses, bacteria or irritants. The inflammation results in generation of excessive amounts of mucus leading to runny nose, as well as nasal congestion and post-nasal drip.

Identifier: DOID:4483
Synonyms: nasal catarrh; rhinitides; runny nose
Parent terms: is a nasal cavity disease; is a Inflammation; is a Respiratory Tract Infections
Child terms with annotated genes: allergic rhinitis (114); chronic rhinitis (1)
Evidence codes: IEA electronic annotation

Associated genes (117):
- c3a.1 (complement C3a, tandem duplicate 1): marker via orthology, IEA based on C3 (Hsa), C3 (Rno)
- pcdh1b (protocadherin 1b): marker via orthology, IEA based on PCDH1 (Hsa)
- ngfb (nerve growth factor b (beta polypeptide)): marker via orthology, IEA based on NGF (Hsa)
- tap1 (transporter 1, ATP-binding cassette, sub-family B (MDR/TAP)): implicated via orthology, IEA based on TAP1 (Hsa)
- zgc:123107 (zgc:123107): implicated via orthology, IEA based on HLA-DQA1 (Hsa)
- il17a/f1 (interleukin 17a/f1): implicated via orthology, IEA based on IL17A (Hsa)
- cdc42 (cell division cycle 42): marker via orthology, IEA based on CDC42 (Hsa)
- hdc (histidine decarboxylase): marker via orthology, IEA based on Hdc (Rno) | implicated via orthology, IEA based on HDC (Hsa)
- c3a.4 (complement C3a, tandem duplicate 4): marker via orthology, IEA based on C3 (Hsa), C3 (Rno)
- prkra (protein kinase, interferon-inducible double stranded RNA dependent activator): marker via orthology, IEA based on PRKRA (Hsa)
- il6 (interleukin 6 (interferon, beta 2)): marker via orthology, IEA based on IL6 (Hsa)
- mmp9 (matrix metallopeptidase 9): marker via orthology, IEA based on MMP9 (Hsa)
- mhc2dcb (major histocompatibility complex class II DCB gene): implicated via orthology, IEA based on HLA-DQB1 (Hsa)
- tlr4ba (toll-like receptor 4b, duplicate a): marker via orthology, IEA based on TLR4 (Hsa)
- ifnlr1 (interferon lambda receptor 1): implicated via orthology, IEA based on IL22RA1 (Hsa)
- glcci1a (glucocorticoid induced 1a): implicated via orthology, IEA based on GLCCI1 (Hsa)
- cd8a (CD8 subunit alpha): marker via orthology, IEA based on CD8A (Hsa)
- ccl20a.4 (C-C motif chemokine ligand 20a, duplicate 4): marker via orthology, IEA based on CCL20 (Hsa)
- si:busm1-194e12.8 (si:busm1-194e12.8): implicated via orthology, IEA based on HLA-DQA1 (Hsa)
- il1b (interleukin 1, beta): implicated via orthology, IEA based on IL1B (Hsa) | marker via orthology, IEA based on IL1B (Hsa), Il1b (Rno)
- crhr2 (corticotropin releasing hormone receptor 2): marker via orthology, IEA based on CRHR2 (Hsa)
- c3a.2 (complement C3a, tandem duplicate 2): marker via orthology, IEA based on C3 (Hsa), C3 (Rno)
- bdnf (brain derived neurotrophic factor): marker via orthology, IEA based on Bdnf (Rno) | implicated via orthology, IEA based on BDNF (Hsa)
- cysltr1 (cysteinyl leukotriene receptor 1): marker via orthology, IEA based on CYSLTR1 (Hsa)
- ccl35.1 (chemokine (C-C motif) ligand 35, duplicate 1): marker via orthology, IEA based on CCL4 (Hsa)
- nos2a (nitric oxide synthase 2a, inducible): marker via orthology, IEA based on NOS2 (Hsa)
- il17a/f3 (interleukin 17a/f3): implicated via orthology, IEA based on IL17A (Hsa)
- mif (macrophage migration inhibitory factor): marker via orthology, IEA based on MIF (Hsa)
- c3b.1 (complement C3b, tandem duplicate 1): marker via orthology, IEA based on C3 (Hsa)
- mfn1a (mitofusin 1a): marker via orthology, IEA based on Mfn1 (Rno)
- nos2b (nitric oxide synthase 2b, inducible): marker via orthology, IEA based on NOS2 (Hsa)
- mhc2dbb (major histocompatibility complex class II DBB gene): implicated via orthology, IEA based on HLA-DQB1 (Hsa)
- nod1 (nucleotide-binding oligomerization domain containing 1): marker via orthology, IEA based on NOD1 (Hsa)
- c3b.2 (complement C3b, tandem duplicate 2): marker via orthology, IEA based on C3 (Hsa)
- ccl35.2 (chemokine (C-C motif) ligand 35, duplicate 2): marker via orthology, IEA based on CCL4 (Hsa), Ccl11 (Rno)
- serpine1 (serpin peptidase inhibitor, clade E (nexin, plasminogen activator inhibitor type 1), member 1): implicated via orthology, IEA based on SERPINE1 (Hsa) | marker via orthology, IEA based on SERPINE1 (Hsa)
- tgfb1a (transforming growth factor, beta 1a): marker via orthology, IEA based on TGFB1 (Hsa)
- ccr2 (C-C motif chemokine receptor 2): implicated via orthology, IEA based on CCR2 (Hsa)
- il10 (interleukin 10): marker via orthology, IEA based on IL10 (Hsa)
- c4b (complement C4B (Chido/Rodgers blood group)): implicated via orthology, IEA based on C4A (Hsa)
- vegfaa (vascular endothelial growth factor Aa): marker via orthology, IEA based on VEGFA (Hsa)
- hbl1 (hexose-binding lectin 1): marker via orthology, IEA based on MBL2 (Hsa) | implicated via orthology, IEA based on MBL2 (Hsa)
- bdkrb1 (bradykinin receptor B1): marker via orthology, IEA based on BDKRB1 (Hsa)
- crlf2 (cytokine receptor like factor 2): marker via orthology, IEA based on CRLF2 (Hsa)
- ngfa (nerve growth factor a (beta polypeptide)): marker via orthology, IEA based on NGF (Hsa)
- tlr8b (toll-like receptor 8b): implicated via orthology, IEA based on TLR8 (Hsa)
- cyp27b1 (cytochrome P450 family 27 subfamily B member 1): marker via orthology, IEA based on CYP27B1 (Hsa)
- ngfra (nerve growth factor receptor a (TNFR superfamily, member 16)): marker via orthology, IEA based on NGFR (Hsa)
- rorab (RAR-related orphan receptor A, paralog b): marker via orthology, IEA based on RORA (Hsa)
- c3a.6 (complement C3a, tandem duplicate 6): marker via orthology, IEA based on C3 (Hsa)
- bdkrb2 (bradykinin receptor B2): implicated via orthology, IEA based on BDKRB2 (Hsa)
- ccl38.1 (chemokine (C-C motif) ligand 38, duplicate 1): marker via orthology, IEA based on CCL7 (Hsa), CCL8 (Hsa), Ccl11 (Rno)
- ccl20a.3 (C-C motif chemokine ligand 20a, duplicate 3): marker via orthology, IEA based on CCL20 (Hsa)
- ccr11.1 (chemokine (C-C motif) receptor 11.1): implicated via orthology, IEA based on CCR2 (Hsa); IEA based on CCR3 (Hsa) | marker via orthology, IEA based on CCR3 (Hsa), Ccr3 (Rno)
- tlr2 (toll-like receptor 2): implicated via orthology, IEA based on TLR2 (Hsa)
- ltc4s (leukotriene C4 synthase): marker via orthology, IEA based on LTC4S (Hsa)
- tnfa (tumor necrosis factor a (TNF superfamily, member 2)): implicated via orthology, IEA based on TNF (Hsa) | marker via orthology, IEA based on TNF (Hsa), Tnf (Rno)
- il1rl1 (interleukin 1 receptor-like 1): marker via orthology, IEA based on IL1RL1 (Hsa)
- lepb (leptin b): implicated via orthology, IEA based on LEP (Hsa)
- il23r (interleukin 23 receptor): implicated via orthology, IEA based on IL23R (Hsa)
- tlr5b (toll-like receptor 5b): marker via orthology, IEA based on TLR5 (Hsa)
- mbl2 (mannose binding lectin 2): implicated via orthology, IEA based on MBL2 (Hsa), SFTPD (Hsa) | marker via orthology, IEA based on MBL2 (Hsa)
- hbl4 (hexose-binding lectin 4): marker via orthology, IEA based on MBL2 (Hsa) | implicated via orthology, IEA based on MBL2 (Hsa)
- tgfb1b (transforming growth factor, beta 1b): marker via orthology, IEA based on TGFB1 (Hsa)
- anxa1b (annexin A1b): marker via orthology, IEA based on ANXA1 (Hsa)
- il1fma (interleukin-1 family member A): marker via orthology, IEA based on IL1RN (Hsa) | implicated via orthology, IEA based on IL1RN (Hsa)
- il22 (interleukin 22): marker via orthology, IEA based on IL22 (Hsa)
- anxa1d (annexin A1d): marker via orthology, IEA based on ANXA1 (Hsa)
- hnmt (histamine N-methyltransferase): implicated via orthology, IEA based on HNMT (Hsa)
- hgfa (hepatocyte growth factor a): implicated via orthology, IEA based on HGF (Hsa)
- anxa1c (annexin A1c): marker via orthology, IEA based on ANXA1 (Hsa)
- ntrk1 (neurotrophic tyrosine kinase, receptor, type 1): marker via orthology, IEA based on NTRK1 (Hsa)
- il16 (interleukin 16): marker via orthology, IEA based on IL16 (Hsa)
- tlr3 (toll-like receptor 3): marker via orthology, IEA based on TLR3 (Hsa)
- mhc2dgb (major histocompatibility complex class II DGB gene): implicated via orthology, IEA based on HLA-DQB1 (Hsa)
- mhc2dga (major histocompatibility complex class II DGA gene): implicated via orthology, IEA based on HLA-DQA1 (Hsa)
- rnasel3 (ribonuclease like 3): marker via orthology, IEA based on ANG (Hsa)
- ccl38.6 (chemokine (C-C motif) ligand 38, duplicate 6): marker via orthology, IEA based on CCL11 (Hsa), CCL7 (Hsa), CCL8 (Hsa), Ccl11 (Rno); IEA based on CCL11 (Hsa)
- crhr1 (corticotropin releasing hormone receptor 1): marker via orthology, IEA based on CRHR1 (Hsa)
- cysltr2a (cysteinyl leukotriene receptor 2a): marker via orthology, IEA based on CYSLTR2 (Hsa)
- mhc2d8.45b1 (major histocompatibility complex class II d8.45b1): implicated via orthology, IEA based on HLA-DQB1 (Hsa)
- il4 (interleukin 4): marker via orthology, IEA based on IL4 (Hsa)
- si:cabz01093077.1 (si:cabz01093077.1): implicated via orthology, IEA based on CCR3 (Hsa)
- vegfab (vascular endothelial growth factor Ab): marker via orthology, IEA based on VEGFA (Hsa)
- cd28 (CD28 molecule): marker via orthology, IEA based on CD28 (Hsa), CTLA4 (Hsa)
- hgfb (hepatocyte growth factor b): implicated via orthology, IEA based on HGF (Hsa)
- ccl20l (C-C motif chemokine ligand 20-like): marker via orthology, IEA based on CCL20 (Hsa)
- lepa (leptin a): implicated via orthology, IEA based on LEP (Hsa)
- ngfrb (nerve growth factor receptor b): marker via orthology, IEA based on NGFR (Hsa)
- ccl20b (C-C motif chemokine ligand 20b): marker via orthology, IEA based on CCL20 (Hsa)
- opa1 (OPA1 mitochondrial dynamin like GTPase): marker via orthology, IEA based on Opa1 (Rno)
- tlr5a (toll-like receptor 5a): marker via orthology, IEA based on TLR5 (Hsa)
- cxcl8b.3 (C-X-C motif chemokine ligand 8b, tandem duplicate 3): marker via orthology, IEA based on CXCL6 (Hsa)
- ccl39.6 (chemokine (C-C motif) ligand 39, duplicate 6): marker via orthology, IEA based on CCL22 (Hsa)
- il13 (interleukin 13): implicated via orthology, IEA based on IL13 (Hsa)
- ms4a17a.11 (membrane-spanning 4-domains, subfamily A, member 17A.11): implicated via orthology, IEA based on MS4A2 (Hsa)
- tnfb (tumor necrosis factor b (TNF superfamily, member 2)): implicated via orthology, IEA based on TNF (Hsa)
- cysltr2b (cysteinyl leukotriene receptor 2b): marker via orthology, IEA based on CYSLTR2 (Hsa)
- muc5d (mucin 5d): marker via orthology, IEA based on MUC5AC (Hsa)
- hbl2 (hexose-binding lectin 2): implicated via orthology, IEA based on MBL2 (Hsa) | marker via orthology, IEA based on MBL2 (Hsa)
- nod2 (nucleotide-binding oligomerization domain containing 2): implicated via orthology, IEA based on NOD2 (Hsa)
- il4r.1 (interleukin 4 receptor, tandem duplicate 1): implicated via orthology, IEA based on IL4R (Hsa)
- anxa1a (annexin A1a): marker via orthology, IEA based on ANXA1 (Hsa)
- adam19a (ADAM metallopeptidase domain 19a): implicated via orthology, IEA based on ADAM33 (Hsa)
- rnasel2 (ribonuclease like 2): marker via orthology, IEA based on ANG (Hsa)
- si:dkey-63b1.1 (si:dkey-63b1.1): implicated via orthology, IEA based on BDKRB2 (Hsa)
- mhc2daa (major histocompatibility complex class II DAA gene): implicated via orthology, IEA based on HLA-DQA1 (Hsa)
- caspa (caspase a): marker via orthology, IEA based on CASP1 (Hsa)
- c3a.3 (complement C3a, tandem duplicate 3): marker via orthology, IEA based on C3 (Hsa)
- tlr7 (toll-like receptor 7): implicated via orthology, IEA based on TLR7 (Hsa)
- roraa (RAR-related orphan receptor A, paralog a): marker via orthology, IEA based on RORA (Hsa)
- pcdh1a (protocadherin 1a): marker via orthology, IEA based on PCDH1 (Hsa)
- tlr1 (toll-like receptor 1): implicated via orthology, IEA based on TLR6 (Hsa)
- tlr8a (toll-like receptor 8a): implicated via orthology, IEA based on TLR8 (Hsa)
- mfn1b (mitofusin 1b): marker via orthology, IEA based on Mfn1 (Rno)
- c5ar1 (complement C5a receptor 1): marker via orthology, IEA based on C5AR1 (Hsa)
- mhc2dab (major histocompatibility complex class II DAB gene): implicated via orthology, IEA based on HLA-DQB1 (Hsa)

Further genes annotated to more specific terms (77):
- lpp (LIM domain containing preferred translocation partner in lipoma)
- adipoqa (adiponectin, C1Q and collagen domain containing, a)
- edn1 (endothelin 1)
- f2rl1.2 (F2R like trypsin receptor 1, tandem duplicate 2)
- alox5b.2 (arachidonate 5-lipoxygenase b, tandem duplicate 2)
- emsy (EMSY transcriptional repressor, BRCA2 interacting)
- ifngr1l (interferon gamma receptor 1-like)
- il12rb1 (interleukin 12 receptor subunit beta 1)
- mhc1zba (major histocompatibility complex class I ZBA)
- mhc1zja (major histocompatibility complex class I ZJA)
- cd40lg (CD40 ligand)
- ifng1r (interferon gamma related)
- alox5b.1 (arachidonate 5-lipoxygenase b, tandem duplicate 1)
- gzm3.2 (granzyme 3, tandem duplicate 2)
- ptgs1 (prostaglandin-endoperoxide synthase 1)
- apoa4a (apolipoprotein A4 a)
- ace (angiotensin I converting enzyme (peptidyl-dipeptidase A) 1)
- f2rl1.1 (F2R like trypsin receptor 1, tandem duplicate 1)
- tncb (tenascin Cb)
- adipoqb (adiponectin, C1Q and collagen domain containing, b)
- hmox1a (heme oxygenase 1a)
- dnah5 (dynein, axonemal, heavy chain 5)
- bcl2a (BCL2 apoptosis regulator a)
- apoa4b.3 (apolipoprotein A4 b, tandem duplicate 3)
- mhc1zda (major histocompatibility complex class I ZDA)
- cat (catalase)
- tacr1a (tachykinin receptor 1a)
- chia.1 (chitinase, acidic.1)
- cxcr2 (C-X-C motif chemokine receptor 2)
- tns1b (tensin 1b)
- chia.2 (chitinase, acidic.2)
- ercc1 (ERCC excision repair 1, endonuclease non-catalytic subunit)
- clec16a (C-type lectin domain containing 16A)
- xpc (xeroderma pigmentosum, complementation group C)
- apoa4b.1 (apolipoprotein A4 b, tandem duplicate 1)
- kdr (kinase insert domain receptor (a type III receptor tyrosine kinase))
- hmox1b (heme oxygenase 1b)
- cyp2y3 (cytochrome P450, family 2, subfamily Y, polypeptide 3)
- alox5ap (arachidonate 5-lipoxygenase activating protein)
- tacr1b (tachykinin receptor 1b)
- cd86 (CD86 molecule)
- ifng1 (interferon gamma 1)
- mhc1zca (major histocompatibility complex class I ZCA)
- wdr36 (WD repeat domain 36)
- fga (fibrinogen alpha chain)
- nr3c1 (nuclear receptor subfamily 3, group C, member 1 (glucocorticoid receptor))
- icam3 (intercellular adhesion molecule 3)
- pon1 (paraoxonase 1)
- pparg (peroxisome proliferator-activated receptor gamma)
- mmp2 (matrix metallopeptidase 2)
- ighd (immunoglobulin heavy constant delta)
- si:zfos-411a11.2 (si:zfos-411a11.2)
- irak4 (interleukin 1 receptor associated kinase 4)
- mhc1uba (major histocompatibility complex class I UBA)
- mhc1zea (major histocompatibility complex class I ZEA)
- tns1a (tensin 1a)
- gstp1.2 (glutathione S-transferase pi 1.2)
- chia.5 (chitinase, acidic.5)
- tbxa2r (thromboxane A2 receptor)
- egr1 (early growth response 1)
- alox5b.3 (arachidonate 5-lipoxygenase b, tandem duplicate 3)
- il13ra2 (interleukin 13 receptor subunit alpha 2)
- cd40 (CD40 molecule, TNF receptor superfamily member 5)
- chia.4 (chitinase, acidic.4)
- gstp1.1 (glutathione S-transferase pi 1.1)
- alox5a (arachidonate 5-lipoxygenase a)
- apoa4b.2 (apolipoprotein A4 b, tandem duplicate 2)
- chia.3 (chitinase, acidic.3)
- f2 (coagulation factor II, thrombin)
- prkg1a (protein kinase cGMP-dependent 1a)
- mhc1zfa (major histocompatibility complex class I ZFA)
- gsto2 (glutathione S-transferase omega 2)
- tlr9 (toll-like receptor 9)
- gsto1 (glutathione S-transferase omega 1)
- tnca (tenascin Ca)
- mhc1uma (major histocompatibility complex class I UMA)
- abcb4 (ATP binding cassette subfamily B member 4)
